Organism: Homo sapiens
Source: Enrichr library Transcription Factor PPIs
Set type: proteins that physically interact with the named protein or belong to its complex

Genes (16):
- AR (androgen receptor)
- EBF1 (EBF transcription factor 1)
- MYB (MYB proto-oncogene, transcription factor)
- RB1 (RB transcriptional corepressor 1)
- H3C4 (H3 clustered histone 4)
- RUNX1 (RUNX family transcription factor 1)
- ID2 (inhibitor of DNA binding 2)
- EP300 (EP300 lysine acetyltransferase)
- DAXX (death domain associated protein)
- CREBBP (CREB binding lysine acetyltransferase)
- TLE4 (TLE family member 4, transcriptional corepressor)
- ID3 (inhibitor of DNA binding 3)
- KPNA1 (karyopherin subunit alpha 1)
- KPNA2 (karyopherin subunit alpha 2)
- ETS1 (ETS proto-oncogene 1, transcription factor)
- TBP (TATA-box binding protein)

Set: PAX5
